Organism: Homo sapiens
Source: miEAA, miRPathDB GO Biological process mature

microRNAs (1):
hsa-miR-9-5p

microRNA set: protein O-linked glycosylation via threonine
